# FMNL2

Organism: Homo sapiens
Source: Enrichr library Enrichr Submissions TF-Gene Coocurrence
Set type: genes that most often occur with a transcription factor in gene lists submitted by users
Resource: http://amp.pharm.mssm.edu/Enrichr

Genes (299):
ABCA1, ACTN1, ADAMTS1, ADGRL2, ADM, AFF3, AHNAK, AKAP12, AKT3, ALCAM, ANK2, ANK3, ANTXR1, ANTXR2, ANXA1, ANXA2, APBB2, APP, ARHGAP26, ARHGEF3, ARID5B, ARL4C, ARRDC3, ASAP1, ATF3,
ATP1B1, ATP2B4, ATP8A1, AURKB, AUTS2, AXL, BASP1, BHLHE40, C3, CADM1, CALD1, CARMIL1, CAV1, CCDC88A, CCN1, CCN2, CCND1, CCND2, CD44, CD9, CDH2, CDK6, CDKN1A, CELF2, CELSR1,
CEMIP2, CHD6, CHD7, CHST11, CITED2, CLIC4, CNN3, COL4A1, COL4A2, CRIM1, CTDSP2, CTSC, CXCL10, CXCR4, CYRIA, DAB2, DDIT4, DDR2, DLC1, DNPEP, DOCK10, DOCK4, DOCK5, DOCK9, DPYSL2,
DPYSL3, DRAM1, DST, DUSP1, DUSP4, DUSP5, DUSP6, EFNB2, EGFR, EGR1, ELL2, EMP1, ENAH, ENC1, ENPP2, EPAS1, EPHA4, EPS8, ERRFI1, ETS1, EXT1, F3, FAT1, FBN1, FGFR1,
FILIP1L, FLNB, FN1, FNDC3B, FOS, FOSL2, FOXP1, FRMD4A, FRMD4B, FSCN1, FSTL1, FYN, GADD45B, GAS7, GBP2, GJA1, GLUL, GSN, HDAC9, HECA, HEG1, HHAT, HMOX1, HOOK1, HOOK2,
HOOK3, ICAM1, ID2, IER3, IFIT2, IFIT3, IFITM3, IGF1R, IGF2BP2, IGFBP3, IGFBP4, IGFBP5, IQGAP2, ITGA6, ITGAV, ITGB5, ITGB8, ITM2C, JAG1, JUN, KCTD12, KIAA1217, KLF4, KLF6, KLF7,
LAMB1, LAMC1, LGALS3BP, LGMN, LHFPL2, LIFR, LIMCH1, LPAR1, LPP, LRIG1, LRP1, LTBP1, MACF1, MAN2A1, MAP1B, MAP4K4, MARCKS, MARCKSL1, MET, MGLL, MICAL2, MLF2, MMP14, MRTFA, MSN,
MTSS1, MTUS1, MYC, MYH10, MYO10, MYO1B, MYOF, NAMPT, NAV1, NAV2, NCOA3, NDRG1, NEDD4L, NFIA, NFIB, NFKBIZ, NIBAN1, NOTCH2, NRP1, NRP2, PALLD, PAM, PARP14, PBX1, PCDHB16,
PDE4B, PDE4D, PDGFC, PDPK1, PFKFB3, PHLDA1, PHLDB2, PIGU, PIK3R1, PITRM1, PKN1, PLA2G4A, PLPP3, PLXDC2, PLXNA2, PMEPA1, PMP22, POLR1G, PREX1, PRG2, PRKCA, PRKCSH, PRNP, PSAT1, PSD3,
PTGS2, PTP4A3, PTPRG, PTPRJ, PTPRM, PXDN, RAB31, RAI14, RBMS1, RGL1, RGS2, RHOB, RIN2, RND3, ROBO1, RORA, RUNX1, SASH1, SDC4, SEMA3C, SERPINB8, SERPINE1, SERPINE2, SGK1, SH3PXD2A,
SH3PXD2B, SIPA1L2, SLC1A3, SLC2A1, SLC7A11, SLCO3A1, SMIM29, SOCS3, SORBS1, SOX4, SPARC, SPP1, SPTBN1, ST3GAL1, ST6GAL1, STAT1, SULF2, SVIL, SYNE1, TANC2, TCF4, TEAD1, TGFBI, TGFBR2, TGFBR3,
TGM2, THBS1, TIMP2, TIMP3, TINAGL1, TMCC3, TNC, TNFAIP3, TNIK, TNS1, TNS3, TRAF3, TRIB2, TRIO, TRPS1, TXNIP, UTRN, VCAM1, VCAN, VIM, ZBTB20, ZEB2, ZFHX3, ZFP36L1
